# ceramide biosynthetic process (GO:0046513)

Organism: Caenorhabditis elegans
Source: WormEnrichr library GO Biological Process AutoRIF Predicted zscore
Set type: genes predicted for the term from their co-expression with genes already linked to it

Genes (200):
gob-1, bam-2, kqt-2, tub-2, B0303.11, gon-2, bgal-2, C32F10.4, nkb-1, aex-1, F17C11.12, bre-2, M02D8.5, math-26, R10E8.1, hif-1, zipt-2.1, cyp-13A5, klf-1, Y47G6A.5, mnk-1, gid-2, C27H5.2, asm-2, tre-4,
klp-4, coel-1, lfe-2, ptr-24, T22B7.7, pod-2, C50F4.1, tmem-135, pgp-11, nhr-5, D2030.2, R08F11.1, ZK418.7, C52E2.5, syx-2, M04C3.1, crim-1, hir-1, cdr-2, haf-7, kola-2, ceeh-2, PDB1.1, W09D10.4, nhr-126,
C49A9.6, K09E9.1, gba-1, cyp-34A8, C15H9.4, hpo-15, ZC196.5, T02C5.1, C26B9.5, nhr-90, gcp-2.1, ctl-2, nhr-144, pgp-3, nhr-45, dhs-2, cyp-33C9, F31F7.1, dct-6, fshr-1, sma-10, ges-1, asp-4, hacl-1, pmp-2,
fard-1, hpo-34, F42G2.2, srr-4, nhx-4, ptr-21, rege-1, mrp-1, unk-1, spl-3, F21A3.11, R11F4.1, nhr-14, C25F9.5, frm-10, cest-32, F42G2.5, ncr-1, rskn-2, hda-4, azin-1, itr-1, cyp-34A9, ets-4, pgp-9,
F35C11.4, H10D12.2, aagr-1, str-176, exc-5, Y43F8C.3, mth-1, M28.8, T19D12.6, F44A2.3, cyp-25A2, K02D10.1, unc-14, nspg-9, camt-1, F09G2.1, ZK1240.2, nhr-130, R10E8.6, gst-22, lec-11, K07E3.4, gei-1, C25E10.5, F37C4.5,
sulp-8, par-1, egl-44, F16F9.4, acd-5, fat-2, tbc-14, math-3, ifo-1, ipla-7, lact-2, F28C1.3, ret-1, F55H12.3, ZK1055.6, R10E8.7, smp-2, acl-12, mlk-1, fat-6, Y105C5A.24, srp-6, nhr-8, catp-7, kola-5,
abt-4, Y71G10AR.4, C50D2.7, T19D12.2, ceeh-1, C14A4.12, cyp-33C7, lact-3, tps-1, aagr-2, cnnm-2, srr-6, vhp-1, cest-4, acy-4, Y69H2.3, eat-17, fbxa-189, frm-7, zip-12, C44H9.5, unc-53, adah-1, clec-65, C03A3.2,
lin-18, F25E2.3, Y73B6BL.31, ZK1290.13, F32B5.6, ugt-2, ttm-2, C08F11.13, brp-1, T21C9.6, cest-5.2, itx-1, hmit-1.3, F46G10.2, faah-2, ndg-4, pbo-4, bar-1, T10B5.7, nhr-109, lgmn-1, T28F3.8, nhr-76, plc-2, cest-26
